# lisinopril

Organism: Homo sapiens
Source: DSigDB
Evidence: text mining of abstracts

Genes named with it (9):
- ACE (angiotensin I converting enzyme): PMID 22845880, 21235127, 21255995, 21266204, 23091561, 23455217
- AGT (angiotensinogen): PMID 22728903, 24561703, 22490446, 19846570, 20488233, 23528611
- ALB (albumin): PMID 21228113, 20535265, 19729213, 20486839, 21505349, 21980964
- BEST1 (bestrophin 1): PMID 23551721, 21902446, 21768542, 24206457, 20086184, 24551095
- DIANPH: PMID 20854382, 21228113, 21030879, 22032061, 20347778, 22939518
- INS (insulin): PMID 24530120, 22232014, 23115467, 23820459, 19433973, 20949699
- KNG1 (kininogen 1): PMID 23676576, 24506807, 22200082, 24853572, 21422380
- MMP1 (matrix metallopeptidase 1): PMID 21866669, 21866669, 23705487, 23705487, 23033781, 23033781
- RHO (rhodopsin): PMID 21235127, 23190794, 20346089, 21755314, 21219847
